# VAX2 (ventral anterior homeobox 2)

Organism: Homo sapiens
Source: ChEA3, Enrichr query co-occurrence library
Content: the 300 genes that most often appear with the factor in gene lists submitted for enrichment analysis

Co-occurring genes (295):
BHLHE40, LHX2, CACNA1A, EN1, PTP4A3, TINAGL1, GATA3, NCOA3, MSX1, LMX1B, AURKB, NR4A2, EGR1, PITX2, GBX2, EOMES, OSR2, VSIG2, FOXC1, CYP1B1, LOXL2, EN2, ZIC1, FZD9, SHOX2,
TFAP2A, EGR2, NR2F1, CELSR1, ALDH1A3, TBX15, ZIC2, ONECUT2, GDF15, HHAT, PAX6, MAFB, OTX1, OSER1, FOS, TFAP2C, TWIST1, EBF1, TBX2, PLPPR3, ATF3, SOX11, HOXD8, NPPC, CXCL10,
IRX2, DLEC1, SIM2, TBX3, MEIS1, CDKN2A, BARX1, DLX1, LEF1, GATA2, CRABP1, SFRP1, NGFR, SIX1, MEIS2, PRDM1, COL2A1, CDKN1A, FOXF2, SMIM29, CYP26A1, HOXC13, JUN, DPYSL2, C1QTNF1,
NFIX, DLX2, HOOK2, DLX5, PXDN, SLC6A2, PAX2, HOXD9, HOXC6, DDR2, PCDHB16, MSX2, GATA4, IRX3, SIX2, TFAP2B, LHFPL3, NR2F2, EFNA2, FOXQ1, PAX9, HOXC9, TBX1, MME, LRIG1,
PAX3, LHX6, IGFBP3, SOX9, LGALSL, BMP7, ALX4, COL1A1, VAX1, CHD6, IRX5, DDIT4, FOXD1, NR4A1, EBF3, RGMA, INHBB, NR5A1, MRTFA, MELTF, FBLN2, CEBPA, ADM, LPL, EMX2,
SFRP2, FGFR3, NTN1, POLR2D, LGALS12, STC2, EGR3, FOSL1, PRRX2, CRLF1, FOXA1, TGFBI, COL5A1, CSTB, LHX1, HOXB13, POU3F2, NR2E1, PITX1, GATA6, POU4F1, NPRL3, MECOM, CCN1, FOXC2,
SLIT2, ETV4, NRN1, RASD1, JUNB, GAD1, INSM1, SOX2, KLF4, GSC, RUNX1, LHX9, WT1, KCNG1, HOXB3, C1QL1, SOX8, IGFBP2, HOXA10, IRX1, CADPS2, HOXA2, EYA4, ID4, HOXC10,
SERPINB8, EBF2, EPHB3, WNT6, RUNX3, HOXA5, HOXC4, DMRTA2, FOSB, DLX3, HOXB6, LPAR1, MEST, HOXA1, CDKN1C, NPTX1, CXCL14, EPAS1, HOXD10, PKN1, HOXC8, WNT7B, GLI2, FZD7, CPA4,
CAMK2N1, OLFM1, THBS1, MOCOS, NR4A3, FOXD3, FOXD2, ID3, VGF, TCF7L1, GDNF, MYC, PRRX1, PPARG, TENM4, ONECUT1, WNT10A, IGFBP5, PGF, SIX3, LFNG, CXXC1, ATP6V1B1, MLF2, TBX18,
HIC1, BMP4, CCN2, HOXD13, UNCX, HOXB9, MRC2, FOXG1, HOXA7, MDGA1, KIF26B, IRF4, FGFR1, BCL11B, MAFF, EFHD1, SORCS2, MSC, HOXD3, SLC30A3, WNT5B, SGK1, KRT7, NR5A2, MNX1,
EMX1, EGLN3, SOAT2, FOXF1, ALDH1A2, DSP, CRTAC1, HOOK1, ANO1, ZIC4, ID2, LGALS3, OLIG2, CBFA2T3, NIBAN1, CRMP1, PCDH8, DKK1, HMX1, DLX6, CBLN1, CITED1, HOXB2, SERPINE1, CXCR4,
G0S2, ID1, DPYSL5, HTRA1, IRF7, PLAGL1, ARNT2, RORA, FLI1, HEY2, ADAMTS1, NEURL1, ITPKA, ZBTB16, DLX4, BCL3, PRDM16, IGF2, SLC7A5, IGF2BP2
